Gene list: Mouse Motor Cortex-subclass-Lamp5+ GABAergic Neuron
Species: Mus musculus
Database: Enrichr library Azimuth 2023
Set type: marker genes of a cell type
Resource: https://azimuth.hubmapconsortium.org/

Genes (9):
Alk Fgf13 Gad2 Lamp5 Nxph1 Ptprm Reln Unc5c Unc5d
